# voltage-gated sodium channel complex

Organism: Bos taurus
Source: Gene Ontology annotations
Aspect: cellular component
Evidence codes: IBA biological aspect of ancestor; IEA electronic annotation; ISS sequence or structural similarity

A sodium channel in a cell membrane whose opening is governed by the membrane potential.

Genes annotated directly (4):
- SCN3B (sodium voltage-gated channel beta subunit 3): part of, IEA; ISS; IBA
- SCN2B (sodium voltage-gated channel beta subunit 2): part of, IBA; IEA
- SCN1B (sodium voltage-gated channel beta subunit 1): part of, IEA; ISS; IBA
- SCN4B (sodium voltage-gated channel beta subunit 4): part of, ISS; IBA; IEA

Genes annotated directly: part of, IEA (5):
- SCN9A (sodium voltage-gated channel alpha subunit 9)
- SCN8A (sodium voltage-gated channel alpha subunit 8)
- NALCN (sodium leak channel, non-selective)
- SCN7A (sodium voltage-gated channel alpha subunit 7)
- NALF1 (NALCN channel auxiliary factor 1)

Genes annotated directly: part of, IEA; IBA (6):
SCN10A, SCN1A, SCN4A, SCN11A, SCN2A, SCN5A

Identifier: GO:0001518
Synonyms: voltage gated sodium channel complex; voltage-dependent sodium channel complex; voltage-sensitive sodium channel complex
Parent terms: is a sodium channel complex; is a plasma membrane protein complex
